Organism: Mus musculus
Source: Gene Ontology annotations
Aspect: biological process
Evidence codes: IMP mutant phenotype

Genes annotated directly (2):
- Wnt9b (WNT family member 9B): acts upstream of or within, IMP PMID:21350016
- Wnt4 (WNT family member 4): acts upstream of or within, IMP PMID:21350016

Further genes annotated to more specific terms (4):
- Pax2 (paired box 2)
- Pax8 (paired box 8)
- Sox8 (SRY (sex determining region Y)-box 8)
- Sox9 (SRY (sex determining region Y)-box 9)

GO term: metanephric tubule formation
The developmental process pertaining to the initial formation of a metanephric tubule.
Identifier: GO:0072174
Parent terms: is a epithelial tube formation; part of metanephric tubule morphogenesis
Child terms with annotated genes: metanephric nephron tubule formation (4)
